# lysosomal membrane

Organism: Canis lupus familiaris
Source: Gene Ontology annotations
Aspect: cellular component
Evidence codes: IBA biological aspect of ancestor; IEA electronic annotation; ISS sequence or structural similarity

The lipid bilayer surrounding the lysosome and separating its contents from the cell cytoplasm.

Genes annotated directly (6):
- RAB7A (RAB7A, member RAS oncogene family): located in, ISS; IEA
- ATP1A1 (ATPase Na+/K+ transporting subunit alpha 1): located in, ISS
- ATRAID (all-trans retinoic acid induced differentiation factor): located in, IEA | part of, IEA
- SLC11A1 (solute carrier family 11 member 1): is active in, IBA | located in, IEA; ISS
- CLN5 (CLN5 intracellular trafficking protein): is active in, IBA | located in, ISS; IEA
- ARL8B (ADP ribosylation factor like GTPase 8B): colocalizes with, IEA | is active in, IBA | located in, IEA

Genes annotated directly: located in, IEA (149):
A0A8I3N4V5, A0A8I3NLV3, ABCA5, ABCB6, ABCB9, ABCD1, ABHD6, ACP2, AP5B1, AP5M1, ARF5, ATP10B, ATP13A2, ATP6AP2, ATP6V1C1, ATP6V1C2, ATP6V1H, BORCS5, BORCS8, BRI3, CD1D, CD63, CDIP1, CHMP1A, CHMP2A,
CHMP2B, CHMP3, CHMP4A, CHMP4C, CHMP7, CLCN3, CLCN6, CLCN7, CTNS, CYB561, CYB561A3, CYBRD1, ELAPOR1, FFAR4, FLCN, FNIP1, FNIP2, GAA, GBA1, GLMP, GPR143, HPS4, ITFG2, ITM2C, KCNK6,
KICS2, LAMP2, LAMP3, LAMTOR1, LAMTOR2, LAPTM5, LITAF, LITAFD, LOC119869278, LRBA, LRRC8A, LRRC8E, M6PR, MAPKAP1, MARCHF1, MARCHF2, MARCHF8, MEAK7, MFSD1, MFSD8, MIOS, MITF, MLST8, MTOR, MYO7A,
NEU1, NEU3, NPC1, OCLN, OSBPL10, OSBPL11, OSBPL9, OSTM1, P2RX4, PI4K2A, PI4K2B, PLA2G4E, PLEKHM1, PLEKHM2, RAB12, RAB39A, RAB44, RHEB, RILP, RMC1, RNF167, RNF183, RRAGB, RRAGD, SEC13,
SLC12A9, SLC15A4, SLC26A11, SLC29A3, SLC2A6, SLC30A10, SLC30A2, SLC30A3, SLC30A4, SLC35F6, SLC37A3, SLC38A7, SLC39A14, SLC39A8, SLC49A4, SLC7A11, SORT1, SPAG9, SPNS1, SPPL2A, STARD3, STARD3NL, SYT7, TAB2, TFE3,
TFEB, TM4SF5, TM9SF1, TMBIM1, TMEM165, TMEM45B, TMEM59, TMEM9, TMEM9B, TSPAN1, VAMP7, VAMP8, VOPP1, VPS11, VPS13A, VPS18, VPS33B, VPS41, VTI1B, WDR24, WDR41, WDR59, WDR81, ZFYVE26

Genes annotated directly: located in, IEA; ISS (4):
- ATP1B1 (ATPase Na+/K+ transporting subunit beta 1)
- MFSD12 (major facilitator superfamily domain containing 12)
- CUBN (cubilin)
- CLN3 (CLN3 lysosomal/endosomal transmembrane protein, battenin)

Genes annotated directly: is active in, IBA | located in, IEA (34):
ARL8A, SCARB2, TECPR1, HGSNAT, TPCN2, PIP4P2, SLC48A1, SZT2, TPCN1, SPPL2C, TMEM106B, LMBRD1, TM6SF1, SPPL2B, LAPTM4B, SLC11A2, HLA-DMB, TMEM79, RNF13, GPR137, GPR137C, TMEM192, TRIM23, CLCN4, LAMP5,
PIP4P1, SLC66A1, HPS6, HLA-DMA, CD68, SLC38A9, LAPTM4A, GPR137B, MCOLN3

Genes annotated directly: is active in, IEA | located in, IEA (9):
VPS33A SLC17A9 SAR1A RRAGA TSC2 TBC1D7 SAR1B RRAGC SLC17A5

Genes annotated directly: is active in, IEA (11):
- SLC45A1 (solute carrier family 45 member 1)
- PRMT1 (protein arginine methyltransferase 1)
- PPT1 (palmitoyl-protein thioesterase 1)
- ATP6V0C (ATPase H+ transporting V0 subunit c)
- ATP6AP1 (ATPase H+ transporting accessory protein 1)
- MROH1 (maestro heat like repeat family member 1)
- SESN2 (sestrin 2)
- RPTOR (regulatory associated protein of MTOR complex 1)
- ATP6V1D (ATPase H+ transporting V1 subunit D)
- TSC1 (TSC complex subunit 1)
- NPRL2 (NPR2 like, GATOR1 complex subunit)

Genes annotated directly: is active in, IBA; IEA | located in, IEA (7):
LAMP1, SLC46A3, ATP6V0D1, ATP6V1A, DEPDC5, MCOLN1, VPS16

Genes annotated directly: is active in, IBA (13):
- B2M (beta-2-microglobulin)
- A0A8I3PTF6
- A0A8I3QCF9
- DLA-DQA1 (major histocompatibility complex, class II, DQ alpha 1)
- A0A8I3QZI7
- A0A8I3PB96
- HLA-DOA
- DLA-DRB1 (MHC class II DLA DRB1 beta chain)
- A0A8I3P4A1
- HLA-DQB2
- ATP6V0D2 (ATPase H+ transporting V0 subunit d2)
- A0A8I3P6S7
- A0A8I3Q620

Shown not to apply (1):
- MCOLN2 (mucolipin TRP cation channel 2): is active in, IBA

Further genes annotated to more specific terms (5):
- NKG7 (natural killer cell granule protein 7)
- RAB30 (RAB30, member RAS oncogene family)
- RAB39B (RAB39B, member RAS oncogene family)
- STX17 (syntaxin 17)
- STXBP2 (syntaxin binding protein 2)

Identifier: GO:0005765
Synonyms: lysosome membrane
Parent terms: is a lytic vacuole membrane; part of lysosome
Child terms with annotated genes: endolysosome membrane (2); lysosomal proton-transporting V-type ATPase complex (5); phagolysosome membrane (1); cytoplasmic side of lysosomal membrane (5); cytolytic granule membrane (4); autolysosome membrane (5)
